Organism: Homo sapiens
Source: Gene Ontology annotations
Aspect: biological process
Evidence codes: IEA electronic annotation

Genes annotated directly (2):
- DDC (dopa decarboxylase): involved in, IEA
- HDC (histidine decarboxylase): involved in, IEA

Further genes annotated to more specific terms (26):
AANAT AMD1 ASMT AZIN1 AZIN2 DAO DBH GATA3 GCH1 INSM1 KL OAZ1 OAZ2 OAZ3 ODC1 PAH PAOX PNMT PRG3 SAT1 SMOX SMS SNCA SRM TGFB2
TH

GO term: biogenic amine biosynthetic process
The chemical reactions and pathways occurring at the level of individual cells resulting in the formation of any of a group of naturally occurring, biologically active amines, such as norepinephrine, histamine, and serotonin, many of which act as neurotransmitters.
Identifier: GO:0042401
Synonyms: biogenic amine anabolism; biogenic amine biosynthesis; biogenic amine formation; biogenic amine synthesis; cellular biogenic amine biosynthetic process
Parent terms: is a biogenic amine metabolic process; is a amine biosynthetic process
Child terms with annotated genes: histamine biosynthetic process (2); polyamine biosynthetic process (12); catecholamine biosynthetic process (12); indolalkylamine biosynthetic process (2)
